Gene set: positive regulation of cellular protein metabolic process (GO:0032270)
Species: Caenorhabditis elegans
Database: WormEnrichr library GO Biological Process AutoRIF
Set type: genes linked to the term through PubMed papers that mention both

Genes (46):
- end-3 (GATA-type domain-containing protein)
- daf-15 (Raptor N-terminal CASPase-like domain-containing protein)
- unc-38 (Acetylcholine receptor subunit alpha-type unc-38)
- unc-29 (Acetylcholine receptor subunit beta-type unc-29)
- sys-1 (Beta-catenin homolog sys-1)
- dre-1 (F-box domain-containing protein;F-box protein dre-1)
- wee-1.3 (Membrane-associated tyrosine- and threonine-specific cdc2-inhibitory kinase wee-1.3)
- dbl-1 (Protein dbl-1)
- blmp-1 (B lymphocyte-induced maturation protein 1 homolog)
- daf-12 (Nuclear hormone receptor HR3;Nuclear hormone receptor family member daf-12)
- tax-6 (Serine/threonine-protein phosphatase 2B catalytic subunit)
- unc-8 (Degenerin unc-8)
- arf-6 (ADP-ribosylation factor 6)
- end-1 (GATA-type domain-containing protein)
- mrp-1 (ABC-type glutathione-S-conjugate transporter)
- hsp-6 (Heat shock protein hsp-6)
- glp-1 (glp-1/Notch intracellular domain)
- wrm-1 (Armadillo repeat-containing protein wrm-1)
- unc-63 (Acetylcholine receptor subunit alpha-type unc-63)
- sek-1 (Dual specificity mitogen-activated protein kinase kinase sek-1)
- hsp-4 (Endoplasmic reticulum chaperone BiP homolog;Heat shock 70 kDa protein D)
- daf-4 (Cell surface receptor daf-4;Serine/threonine-protein kinase receptor;receptor protein serine/threonine kinase)
- unc-2 (Voltage-dependent calcium channel type A subunit alpha-1)
- fbf-2 (Fem-3 mRNA-binding factor 2)
- pop-1 (Protein pop-1)
- daf-3 (Smad protein daf-3)
- daf-5 (Ski protein homolog)
- dsh-2 (DiSHevelled related)
- daf-16 (Forkhead box protein O)
- pal-1 (Homeobox protein pal-1)
- med-1 (GATA-type domain-containing protein)
- egl-1 (Programmed cell death activator egl-1)
- elt-2 (Transcription factor elt-2)
- apr-1 (Adenomatous polyposis coli protein;Adenomatous polyposis coli protein-related protein 1)
- skn-1 (BZIP domain-containing protein;Protein skinhead-1)
- nrde-1 (Dynein regulatory complex subunit 7;SWIM-type domain-containing protein)
- fpn-1.1 (Solute carrier family 40 member)
- nrde-2 (Nuclear exosome regulator NRDE2)
- unc-55 (Nuclear hormone receptor unc-55)
- nrde-3 (Nuclear RNAi defective-3 protein)
- zyg-1 (putative serine/threonine-protein kinase zyg-1)
- sma-6 (Serine/threonine-protein kinase receptor sma-6)
- mig-5 (Segment polarity protein dishevelled homolog mig-5)
- elt-7 (Transcription factor elt-7)
- pmk-1 (Mitogen-activated protein kinase pmk-1)
- nrde-4 (ANK_REP_REGION domain-containing protein)
